# Motor Cortex-cross-species cluster-Astrocyte 2

Organism: Homo sapiens
Source: Enrichr library Azimuth 2023
Set type: marker genes of a cell type
Resource: https://azimuth.hubmapconsortium.org/

Genes (9):
- APOE (apolipoprotein E)
- PRODH (proline dehydrogenase 1)
- SLC1A3 (solute carrier family 1 member 3)
- NFATC4 (nuclear factor of activated T cells 4)
- PRDM16-DT (PRDM16 divergent transcript)
- SDC4 (syndecan 4)
- GJB6 (gap junction protein beta 6)
- GJA1 (gap junction protein alpha 1)
- SLCO1C1 (solute carrier organic anion transporter family member 1C1)
